Organism: Homo sapiens
Source: Harmonizome dataset MiRTarBase microRNA Targets
Set type: microRNA
Association: target gene-microRNA associations from low-throughput or high-throughput microRNA targeting studies
Measurement: association by data aggregation

Genes (219):
ORC1, WDR82, SLC25A5, TRAFD1, RRP1, BCKDK, AP1B1, NLK, TCOF1, USF1, RPS3A, PGAM1, DNAJC30, SLC25A4, DENND4A, RNF168, LYST, CCNQ, RPS28, PPIL1, ANKRD52, SFPQ, NCAPD2, LARS1, TLN1,
OR6V1, MRPS23, PCMTD1, EIF2B2, ZBTB48, MPHOSPH10, RBM10, SFXN1, FBN2, PARVG, POM121, SMARCC2, HAGH, PDIK1L, H2BC7, XPO5, GPR55, PRRC2A, TAF12, PHF19, HPS6, UNC5B, EFNB1, GNAI2, PHF23,
PFN1, ACTN4, FBXO21, CDKN1C, H4C15, MBNL1, RPS14, FAM3C, PABPN1, CISD1, PSMB3, YWHAE, BBX, SLCO4A1, TSPYL1, FLNB, RPS4X, DDX3X, KEAP1, FASN, PRRC2B, QNG1, FOXN3, CAD, MYH10,
MAP3K2, WARS1, SMAP2, ARL6IP4, SLC15A1, THAP10, NFATC2IP, BRD8, RTKN2, NPM1, CCDC22, PRR5, EIF3A, PTBP1, ATP13A1, COQ8B, REXO2, LTO1, NACC2, KMT2D, RPL8, NONO, RERE, GPX1, BAG6,
SURF6, IGSF8, MTCL2, FBXO31, H2AC17, PRMT5, U2AF2, GRB2, CAPN15, ABR, CSDE1, RBBP5, ALDOA, SYMPK, MEX3B, TUBB6, MRPL39, MSH3, AMIGO1, IFIT3, METRN, FLNA, SCAF1, ATP5MC3, SMG1,
PLXND1, SIN3A, PRKCSH, GATAD2A, PA2G4, CEP152, GSS, DEXI, DNAAF5, PSMD3, XRCC1, ABCA3, PSMA7, RPL3, GLOD4, SUPT5H, KDM2A, IARS1, GATA6, MT-CO1, ARID1B, PFKFB4, TPT1, RNF181, RPLP0,
NIPA2, PWP1, MDK, PIGO, ADAT1, TCP11L1, SKI, MRPL53, IARS2, H2AC20, PARK7, RPAP1, PPP1CB, RBM14, GSTM3, EZH2, SRP68, HSPA1B, G6PD, FJX1, XPO7, EIF2AK1, UROD, KDM3A, RBM8A,
PYCR2, MAFK, SYNGAP1, CIT, GNB2, LDLR, RAN, ZSCAN18, AKAP8, MAPK1, IK, CRIM1, AP2A2, SPC24, LUC7L3, CTC1, STRBP, FKBP4, PLA2G12A, GRHPR, SSRP1, POFUT1, ZNF282, UBE2Q2, PHRF1,
TNPO2, PIN4, CAPRIN1, DOCK11, SNRNP70, ASF1B, OGFR, ILF3, APOLD1, ERICH1, DLST, NABP2, CAMSAP1, MMS19, TMEM115, EDF1, NUCLEOLIN, COPA, LTBP3

Gene list: hsa-miR-92b-3p
Link: http://mirtarbase.mbc.nctu.edu.tw/php/detail.php?mirtid=MIRT004048
